Organism: Homo sapiens
Source: ChEA3 tissue library, skin
Content: genes co-expressed with the factor in samples of this tissue

Co-expressed genes (300):
SCGN, KRT20, RP11-93O17.1, GM2AP1, GPR6, REXO1L8P, AF228730.13, AKAIN1, LHX3, IGLCOR22-2, UNCX, VN1R34P, RCC2P5, CTD-3187F8.12, MTATP6P20, INSM1, GRAMD4P1, CD5L, RP11-478B11.2, RP11-272P10.3, TRBV25OR9-2, USH1C, RCC2P3, RP11-49P4.7, GEMIN8P3,
NSG2, TRBV24OR9-2, HPCA, DUSP5P2, CTD-2012B7.1, PCP4, NHLH1, RXFP3, TP73, SPIC, KRTAP10-13P, TMEM132E, TMEM74, ATOH1, RPL5P16, ENTPD8, USH2A, UBE2MP1, TSNAX-DISC1, DNTT, RP11-667M19.5, KCNH6, MYO15A, SYN2, SLC6A3,
ESRRG, NKX2-2, CBFA2T3, HEPACAM2, SEZ6L, MTND3P10, GCNT1P2, C10orf120, CIMIP2C, RP5-875O13.7, RP11-147B8.1, GUSBP8, RP11-352B15.5, NRXN1, TLX3, CTC-490E21.12, LACTBL1, CRYBA2, AVIL, GRIN3A, RP4-669B10.6, GFI1, RIMBP2, XKR7, FMO8P,
ELAVL4, RP11-112J1.3, CTC-447K7.1, NEUROD6, FOXN4, YBX2P1, MTCL3, ACTL6B, CDK5R2, CICP5, DCX, RP11-289I10.2, NLRP9P1, RP11-463C8.4, NEFL, CLEC18C, TSSK1A, NEFM, RP11-514O12.4, SLIT1, SYT13, ATP2B2, CHGA, MYT1, ATP2B3,
KIF19, RP11-546B8.6, BRD9P2, RPSAP48, GOLGA8UP, RBFOX1, SEZ6, GON4L, CHCHD2P9, DACH1, KAAG1, ADAM11, SPPL2B, CCER2, CNR1, BARHL1, IQSEC3, CNTN2, SLC4A1, CCNL1, KCNQ4, TMEM179, CTC-457E21.4, PPP3R2, PPIAP31,
RCC2P6, ISLR2, ZSWIM5P1, GNAO1, CHRNB2, PRPH, KCNC1, RP11-701H24.9, OR7E90P, CPLX2, RP11-38O23.4, CFAP251, GRIN1, CDH23, DTX1, DCANP1, CACNA1B, CSH1, GABRD, FEM1A, RP11-214K3.5, RP5-837I24.1, CBX3P9, KCNH7, NDUFV3,
DIS3L2P1, VDAC1P8, RP11-216M21.8, CBFA2T2, OR5K2, AL021546.6, RP11-101E5.7, FCGR2A, CPLX1, HES6, TMEM25, UNC79, RP13-122B23.9, KCNT1, DISP3, DMRTB1, AC016700.4, GADD45G, LGMNP1, CCAR1, ACTG1P4, ECEL1, MLNR, LRRC38, CADM1,
RP11-530N7.2, PLPPR1, GFRA2, ASCL1, RLIMP2, CHRNA3, NOP56, IGSF21, FOXJ1, SLITRK1, PITPNM2, PAX2, ANP32CP, PCSK2, GPR156, DPP10, COL9A2, ANKRD26P3, BEST3, RP11-384B12.3, ANK1, RP11-467L19.11, RBMX, NTMT2, KCNH2,
PCDH11Y, PKDREJ, SLC35D3, NCALD, WBP1, BPIFB6, ZNF859P, DLK1, DACH2, BTN3A2, HEPACAM, KMT5AP1, SPTBN4, SEMA3E, ONECUT2, CELF3, H4C8, MTCYBP21, RP11-456J20.1, GNL3, SLC9A3P2, APOOL, KCND2, TAC3, TRPM2,
RP1-34B20.21, MAGED4, SYT9, CARMIL2, RASD2, CXXC4, ZNG1C, PHB1P13, HYAL6P, SCG3, PHACTR1, SETP16, RP11-365D9.1, NPHP4, CLIC4P1, OXA1L, CD244, TAFA1, RADIL, RP11-815J4.7, ADORA1, GPR158, CACNA2D2, RP5-877J2.1, RAP1GAP,
C1QL2, RP11-20I23.1, SPATC1, ADRA2B, OR6L1P, CNTNAP5, ASXL3, HLA-DRB7, FBXL16, WNT8A, ELFN2, CLEC18A, TOMM20P4, CNIH2, CCK, ZNF75A, COX6CP15, RBMXL3, KCNJ2, NOP58, DPP9, KCNK13, PFN1P1, MGAT3, MYO10,
COL22A1, COX7C, RP11-104C4.6, NRXN3, CDKAL1, ADCY9, DNASE1, PIEZO2, CASTOR2, TTL, UBE2QL1, VWA5B2, CSMD2, ADCY1, RAB12, SKOR1, B3GALT5, SPG7, NEXMIF, FAM184B, RP4-614C10.1, H2BC8, KIF5C, GSE1, PKIB

Transcription factor: POU4F3 (POU class 4 homeobox 3)
